Organism: Drosophila melanogaster
Source: FlyEnrichr library GO Biological Process 2018
Set type: genes annotated to a Gene Ontology biological process

Genes (21):
mRpL11, RpL3, Non3, CG13185, RpL24, RpL23A, ppan, RpL12, RpL6, CG10185, CG11583, CG6712, RpL5, Nle, CG1785, RpLP0-like, mRpL20, RpLP0, RpL24-like, RpL10, RpL11

Set: ribosomal large subunit assembly (GO:0000027)
